Gene set: SF268
Species: Homo sapiens
Database: Enrichr library NCI-60 Cancer Cell Lines
Set type: genes highly expressed in a cancer cell line relative to other lines
Resource: http://biogps.org/downloads/

Genes (116):
- AASS (aminoadipate-semialdehyde synthase)
- ABI2 (abl interactor 2)
- ABL2 (ABL proto-oncogene 2, non-receptor tyrosine kinase)
- ACAT1 (acetyl-CoA acetyltransferase 1)
- ACOT9 (acyl-CoA thioesterase 9)
- ADAMTS6 (ADAM metallopeptidase with thrombospondin type 1 motif 6)
- ADM (adrenomedullin)
- AGTR1 (angiotensin II receptor type 1)
- AMPH (amphiphysin)
- ARCN1 (archain 1 coat protein complex I subunit delta)
- ARK2N (arkadia (RNF111) N-terminal like PKA signaling regulator 2N)
- ATM (ATM serine/threonine kinase)
- ATP13A3 (ATPase 13A3)
- BIRC2 (baculoviral IAP repeat containing 2)
- BIRC3 (baculoviral IAP repeat containing 3)
- C2CD2L (C2CD2 like)
- CBL (Cbl proto-oncogene)
- CD151 (CD151 molecule (Raph blood group))
- CD177 (CD177 molecule)
- CENPI (centromere protein I)
- CFLAR (CASP8 and FADD like apoptosis regulator)
- COPB1 (coat protein complex I subunit beta 1)
- CPA3 (carboxypeptidase A3)
- CREB1 (cAMP responsive element binding protein 1)
- CTSC (cathepsin C)
- CUL4B (cullin 4B)
- CUL5 (cullin 5)
- CYTH3 (cytohesin 3)
- DCUN1D2 (defective in cullin neddylation 1 domain containing 2)
- DDX10 (DEAD-box helicase 10)
- DKK3 (dickkopf Wnt signaling pathway inhibitor 3)
- DLG1 (discs large MAGUK scaffold protein 1)
- DNAJC6 (DnaJ heat shock protein family (Hsp40) member C6)
- DPAGT1 (dolichyl-phosphate N-acetylglucosaminephosphotransferase 1)
- DRC9 (dynein regulatory complex subunit 9)
- DYNC1H1 (dynein cytoplasmic 1 heavy chain 1)
- EIF3F (eukaryotic translation initiation factor 3 subunit F)
- EN1 (engrailed homeobox 1)
- EXPH5 (exophilin 5)
- F7 (coagulation factor VII)
- FGF1 (fibroblast growth factor 1)
- FLRT2 (fibronectin leucine rich transmembrane protein 2)
- GNB1 (G protein subunit beta 1)
- GRAMD2B (GRAM domain containing 2B)
- GRM1 (glutamate metabotropic receptor 1)
- GTPBP6 (GTP binding protein 6)
- H2AX (H2A.X variant histone)
- HINFP (histone H4 transcription factor)
- HMBS (hydroxymethylbilane synthase)
- HUWE1 (HECT, UBA and WWE domain containing E3 ubiquitin protein ligase 1)
- HYOU1 (hypoxia up-regulated 1)
- IFT46 (intraflagellar transport 46)
- IL7R (interleukin 7 receptor)
- ITFG2 (integrin alpha FG-GAP repeat containing 2)
- JHY (junctional cadherin complex regulator)
- KCTD9 (potassium channel tetramerization domain containing 9)
- KLHL7 (kelch like family member 7)
- KMT2A (lysine methyltransferase 2A)
- LOC157562
- LOC26102
- LRRN3 (leucine rich repeat neuronal 3)
- MICA (MHC class I polypeptide-related sequence A)
- MICAL2 (microtubule associated monooxygenase, calponin and LIM domain containing 2)
- MYO1C (myosin IC)
- NGF (nerve growth factor)
- NKX2-1 (NK2 homeobox 1)
- NKX2-8 (NK2 homeobox 8)
- NLRX1 (NLR family member X1)
- NPAT (nuclear protein, coactivator of histone transcription)
- NPPB (natriuretic peptide B)
- NR2C2 (nuclear receptor subfamily 2 group C member 2)
- NTF3 (neurotrophin 3)
- OGFOD3 (2-oxoglutarate and iron dependent oxygenase domain containing 3)
- PARVA (parvin alpha)
- PAWR (pro-apoptotic WT1 regulator)
- PAX6 (paired box 6)
- PDE10A (phosphodiesterase 10A)
- PDGFRL (platelet derived growth factor receptor like)
- PHLDB1 (pleckstrin homology like domain family B member 1)
- PHTF2 (putative homeodomain transcription factor 2)
- PLCB2 (phospholipase C beta 2)
- PPP4R4 (protein phosphatase 4 regulatory subunit 4)
- PTX3 (pentraxin 3)
- QKI (QKI, KH domain containing RNA binding)
- RGS7 (regulator of G protein signaling 7)
- RHEB (Ras homolog, mTORC1 binding)
- RPS25 (ribosomal protein S25)
- RRAS2 (RAS related 2)
- RUNX1 (RUNX family transcription factor 1)
- SCD5 (stearoyl-CoA desaturase 5)
- SEC14L1 (SEC14 like lipid binding 1)
- SERPINB7 (serpin family B member 7)
- SERPINE1 (serpin family E member 1)
- SKP2 (S-phase kinase associated protein 2)
- SLC35F2 (solute carrier family 35 member F2)
- SLC37A4 (solute carrier family 37 member 4)
- STC2 (stanniocalcin 2)
- STX2 (syntaxin 2)
- STXBP6 (syntaxin binding protein 6)
- SYDE1 (synapse defective Rho GTPase activating protein 1)
- SYNDIG1 (synapse differentiation inducing 1)
- TCP11L1 (t-complex 11 like 1)
- THY1 (Thy-1 cell surface antigen)
- TMEM123 (transmembrane protein 123)
- TMEM47 (transmembrane protein 47)
- TMEM94 (transmembrane protein 94)
- TP53 (tumor protein p53)
- TRAPPC4 (trafficking protein particle complex subunit 4)
- VEGFC (vascular endothelial growth factor C)
- VPS11 (VPS11 core subunit of CORVET and HOPS complexes)
- WNT5B (Wnt family member 5B)
- WWC2 (WW and C2 domain containing 2)
- YAP1 (Yes1 associated transcriptional regulator)
- ZNF354A (zinc finger protein 354A)
- ZNF430 (zinc finger protein 430)
- ZNF492 (zinc finger protein 492)
